BZW2 (Homo sapiens): relations recorded in MSigDB transcription factor motif sets

BZW2 has its expression controlled by AHR; ELK1; ESR1; ESRRA; ETS2; FOXA1; LEF1; MAX; MEF2A; MTF1; MYC; NF1; PAX3; PAX4; PITX2; POU1F1; RORA; SMAD3; SP1; TCF3; ZEB1.